short femur neck
Mus musculus, Mouse Genome Informatics, Mammalian Phenotype annotations of single-gene genotypes

decreased length of the femur neck

Identifier: MP:0030793
Synonyms: decreased femoral neck length; decreased femur neck length; short femoral neck
Parent terms: is a abnormal femur neck morphology

Genes whose perturbation gives this phenotype (3):
- Hspg2 (perlecan (heparan sulfate proteoglycan 2)): Hspg2<tm1Rdgr>/Hspg2<tm1Rdgr> PMID:17213231
- Tnfrsf11b (tumor necrosis factor receptor superfamily, member 11b (osteoprotegerin)): Tnfrsf11b<tm1Eac>/Tnfrsf11b<tm1Eac> PMID:11160187
- Acvr1 (activin A receptor, type 1): Acvr1<tm1Emsh>/Acvr1<+> PMID:22508565
